Compound: PD239030
Species: Homo sapiens
Database: Probes & Drugs

Targets (4):
- GSPT1 (G1 to S phase transition 1): cellular pActivity 6.77
- SALL4 (spalt like transcription factor 4): cellular pActivity 7.72
- IKZF3 (IKAROS family zinc finger 3): cellular pActivity 7.92
- CSNK1A1 (casein kinase 1 alpha 1): cellular pActivity 6.77
